Organism: Homo sapiens
Source: ChEA3 tissue library, osteoblast
Content: genes co-expressed with the factor in samples of this tissue

Co-expressed genes (300):
NFKB2, DTX3L, UBE2L6, DDX60, H1-10, HERC6, OAS1, IFIT3, FUZ, IRF7, RELB, OAS3, PARP9, PLSCR1, MX1, NOD2, COASY, DNPEP, INPP5D, HES7, OAS2, CYP2S1, SP110, NDUFV1, PCBP2,
GTPBP1, IFIT1, THOC6, RSAD2, USP18, CD82, XAB2, RFX5, RPL7A, PTOV1, KLHDC4, IFI35, IFNLR1, SAMHD1, PML, TRIM69, GMPR2, B2M, PSME1, TAF6L, NFKBIE, ALDH16A1, PRKAB1, DENND2A, IFIH1,
CDC25B, MX2, CCL2, HLA-A, DHX58, SIPA1, FMNL1, FCMR, UCP2, TP53, QARS, FLOT1, F11R, PHLPP1, GSDMD, H1-0, HERC5, MOV10, IL22RA1, RACK1, SLC4A11, ZYG11A, TAP1, PSMB9, CTC-448F2.3,
RPL13, CADM4, PSMB8, CPNE1, EPSTI1, PCIF1, TKT, DRG2, TNIP1, CXCL1, VPS33A, ZNF219, NELFCD, ETNK2, MAF1, SHISA5, RIGI, NFKBIA, ANAPC7, SELENOO, KCNAB3, HDGF, ERGIC3, ARRB2, ILRUN,
EEF1A1, SDR39U1, HSD17B8, ZFYVE19, CMTR1, CLDN5, MICB, PTDSS2, TYSND1, IFITM1, RMND5B, UCKL1, SHF, IFIT2, AIF1L, EEF1G, RPL4, ABCG1, MRPL38, DUS3L, BIRC3, MACROH2A1, MUTYH, TUFM, TRIM14,
PRKCQ, OXA1L, EBI3, IMPDH2, XRCC3, PARP10, CMPK2, ADAM8, SLC15A3, LY6E, WDR59, SDHA, RPS3, COG4, JUP, SP100, ABI3, DMBT1, SNX1, SCRN2, UQCC1, HLA-B, EFNA1, MYO5C, SLC37A4,
RAB34, GPS1, COQ8A, GPR162, BRAT1, PKN3, GCK, DDB2, IRF9, MAP4K2, DHPS, DHRS1, PNPT1, SMTNL1, RPS6KA1, CHEK2, TRIM21, GTF3C5, FAM163A, AGBL5, KLHDC3, NLRP3, GTPBP6, CLMN, NUP210,
TECR, YBX3, AUP1, TSEN54, RBM23, MRPL49, SCN4B, ITGB4, ANKK1, LLGL2, MTMR14, RTP4, RPSA, AC243790.1, TAP2, LPAR3, ART5, UCK1, PIM2, CASR, OASL, TUBB4A, CREB3L4, EIF4BP7, BRD8,
CUEDC2, IRAK2, GMPR, ETV4, EIF4A1P2, BTN3A2, UBOX5, OR7E11P, NAA80, MTCH1, GUCY2D, FSD1, CNPY3, CXCL5, UBB, HPCAL4, CNP, MFSD6L, USP43, EMID1, RP11-467L13.5, CYFIP2, NFE2L3, HPCA, PDE6B,
NAT14, UNG, PDE2A, UQCRFS1P1, IRF3, ILKAP, ARAP2, RPS6, CKMT1A, DPH7, BIN1, ZNF76, HCK, GIT1, SLC25A3, GALK1, CXXC1, APBB1, HSF1, TNFSF15, DENND1C, CIAO3, NHLH2, RGL2, CCL8,
STXBP2, PMEL, METTL17, LARGE2, APEH, ING4, FOXA3, PIH1D1, AAMP, NPRL2, VPS11, CPXM1, HACL1, GOLT1A, KPTN, DRD2, GPX1P1, INO80B, EIF4A1P10, LAP3, RPS3A, MRPS2, IFITM3, SH3BP1, NUDT5,
UBD, SLC25A28, TOP3BP1, MRPS18B, HID1, RPL8, CCNB1, CAPG, TGM4, PTMA, NEDD4L, HDAC1, CD34, UQCRC1, SHFL, APH1A, TMEM215, MTUS2, SHMT1, GOT2, CDK4, STOX1, RCCD1, TARBP2, FA2H

Transcription factor: IRF1 (interferon regulatory factor 1)
